Organism: Homo sapiens
Source: Harmonizome dataset Reactome Pathways 2024
Set type: pathway
Association: protein-pathway associations from curated pathways
Measurement: association by literature curation

Genes (19):
- PLCG1 (phospholipase C gamma 1)
- PIK3CA (phosphatidylinositol-4,5-bisphosphate 3-kinase catalytic subunit alpha)
- CDC37 (cell division cycle 37, HSP90 cochaperone)
- HRAS (HRas proto-oncogene, GTPase)
- NRAS (NRAS proto-oncogene, GTPase)
- GAB1 (GRB2 associated binding protein 1)
- SOS1 (SOS Ras/Rac guanine nucleotide exchange factor 1)
- UBC (ubiquitin C)
- CBL (Cbl proto-oncogene)
- RPS27A (ribosomal protein S27a)
- GRB2 (growth factor receptor bound protein 2)
- EGFR (epidermal growth factor receptor)
- HSP90AA1 (heat shock protein 90 alpha family class A member 1)
- EGF (epidermal growth factor)
- KRAS (KRas proto-oncogene, GTPase)
- UBA52 (ubiquitin A-52 residue ribosomal protein fusion product 1)
- UBB (ubiquitin B)
- PIK3R1 (phosphoinositide-3-kinase regulatory subunit 1)
- SHC1 (SHC adaptor protein 1)

Gene list: Signaling by Ligand-Responsive EGFR Variants in Cancer
Link: https://reactome.org/PathwayBrowser/#/R-HSA-5637815
